# ethanol resistant WBPhenotype:0001612

Organism: Caenorhabditis elegans
Source: WormEnrichr library Phenotypes WormBase 2018
Set type: genes associated with a phenotype

Genes (13):
dpff-1 pbrm-1 rab-3 unc-79 jud-3 dgk-1 goa-1 ptr-6 jud-4 slo-1 swsn-2.2 jud-1 jud-2
